# Welts

Organism: Homo sapiens
Source: DisGeNET, all sources
Class: Sign or Symptom

Score below 0.1, mostly text-mined (53):
AGXT, ACE, SERPING1, CD9, CD68, GZMB, ITIH4, TMED2, TPPP, CHP1, NRSN1, H3P19, ADD2, ADRB2, AGRP, BST2, CASP6, CD38, CD63, CTSD, DGKG, E2F1, FCGR3A, FCGR3B, HMOX1,
IRF1, KNG1, MAP2, TNFRSF11B, OPRM1, PAK1, PCNA, PIK3CA, PIK3CB, PIK3CD, PIK3CG, RDX, CCL8, SST, STAT1, STAT6, SYN2, TGFBR3, TSHR, MAPKAPK3, ARTN, CREB5, ISG15, METAP2, LY96,
SMOC1, ADAM33, MIR146A

UMLS: C0221232
